IKBKB (Homo sapiens): relations recorded in MSigDB transcription factor motif sets

IKBKB has its expression controlled by ATF1; ATF2; ATF3; ATF4; CREB1; E4F1; ELF1; ELF2; ETS1 [PMID 30177839]; ETS2; ETV7; GABPA; GABPB2; JUN; KAT2B; PAX3.